Main olfactory bulb, glomerular layer
Mus musculus, Enrichr library Allen Brain Atlas

Set type: genes expressed above or below the brain average in a brain structure
Resource: http://www.brain-map.org/

Up-regulated or higher (301):
Egf, Ggps1, Lancl3, Dennd2b, Gcnt1, Sdr42e1, Csn2, Fstl5, Pde5a, Prim1, Ccn2, Foxd4, Tlr1, Gjd2, Otop2, Gnai3, Dock10, Lipt1, Inhba, Pitpnm3, Myorg, Vsig2, Spmap2l, Wnt3, Txnrd3,
Dcx, Fam135a, Cdkn1b, Th, Prss27, Hey2, Sec61b, Pde1c, C15ORF27, Kank3, Adhfe1, Nav1, Ly86, Cdhr1, Mpeg1, Il1b, Nt5e, Smoc1, Npffr2, Mmd2, Map3k1, Mfsd2a, Nfkbil1, Abcd3, Itgam,
Dock7, Cacng5, Col24a1, Apoa1, Kitl, Itga6, Slc67a2, Raver2, Ormdl1, Ano4, Asb9, Fgr, Sebox, Il1rn, OR4C45, KIAA1804, Trem2, Msr1, Zfp786, Tnip3, Leo1, Ifitm3, Bard1, Lypd4, Mmp25,
Mrgprg, Ctla4, Gpsm1, ZNF14, Nmb, Or4d6, Ankdd1b, Tspan4, Ankrd60, Casp2, Best2, Sema6c, Chd1, Lhfpl3, LHFP, Tbx6, Hyal4, Scyl2, Gdpd3, Iqck, Serpinb12, Dact1, Fam20c, Tnfrsf19, Trdn,
Tmem40, Cxcr1, Sox4, Cep57l1, Apold1, Dnmt3l, Disp3, Ddb2, Esyt3, Cd79b, Stard6, Ccl25, Vwa1, Phf6, Syt10, Lhfpl2, Mcoln3, Npr1, Chml, Fgf8, Cpa6, Lrrc1, Col22a1, Sall1, Csf2ra,
SLCO1B3, Lcat, Plin1, Lrch2, Or13a1, Ppfibp1, Tmem229a, Sack1b, Adamts19, Ntn4, Cxcr4, Islr, Kctd21, Acsbg1, Or8i2, Lgr5, Fbxl7, Zfp865, Akap13, Scgn, Sema3c, Pax6, Igf1, Ppm1j, Mageh1,
Guf1, CYP2J2, Cldn7, Or10w1, Gjd4, Osr2, Muc15, Garin2, Plxna3, Xrcc3, Ddx3y, Kifc3, Lrp4, Art1, Frzb, C11ORF84, Sema3d, Ntsr2, Fabp7, Rnf183, Prkg2, Ccin, Ccl24, Ppp3cc, Capn6,
Wnt7a, Heyl, Phf7, Cldn5, Vsig8, Tnn, Hgd, Ell3, Derl3, Ctbp2, ZNF729, Pygm, Hspb3, Agbl2, Abca1, Fcer1g, Rab20, Zfp516, Ptx4, Pigv, Or9q1, Filip1l, C21ORF91, CYP21A2, Ankrd34c,
Tspan32, Alk, Tlr2, Gdpd4, Adcy8, Syk, Tnfaip8, Il13ra2, Jarid2, Rspo3, Scn10a, Deptor, Nrarp, Cdhr5, Dusp2, Lman1, Cdh4, Bace2, Nrtn, Ctdsp1, Slc16a8, Ccl11, Lama3, Zbtb7c, C14ORF180,
Uba7, C11ORF65, Rhobtb3, Cdt1, Eomes, Mitf, Ss18, Zdhhc18, Gng4, Ptpn13, Padi4, Vtn, Grip2, Tle2, Bcl3, Pknox1, Cln6, Opn1mw, Cimap1c, Or4q3, Tbpl2, Fzd5, Dntt, Hrh2, Tab1,
Trp53inp1, Lgr6, Fbln2, Zfp82, Tspan15, Pcbp3, Slc26a1, Dpp4, Stxbp3, Rasa4, Kcnb2, Kcnd3, Unk, Dlx2, Fbxo30, Acvr2b, Aldob, Fcgr2b, Rasa2, Sall3, Gngt1, Gucy2f, TAS2R40, Btg4, Rgsl1,
Ttc28, Abcc9, Sp8, Slc25a29, Ablim3, Adgrg1, Mtor, Fam184a, Pcdhb5, Tmem168, Chrna9, Bpifb4, Alx3, Adgrf4, Lrrc55, Thbs2, Gstcd, Or1q1, Plin2, Pck1, Omp, Robo4, Lix1, Slc2a9, Tgfbr1,
Zkscan5

Down-regulated or lower (300):
Aacs, Abca2, Abca3, Abhd14b, Ablim2, Acsl1, Acta1, Actr3, Adam15, Adam23, Adgrl3, Adprh, Aff3, Agpat4, Agrn, Agtpbp1, Akap11, Akap6, Alcam, Ank3, Ankrd46, Anln, Ap2m1, Apbb1, Apbb1ip,
Armc9, Armcx1, Arpc4, Arrdc3, Atg4b, Atp13a2, Atp5if1, Atp6v0e2, Atp8a2, Aurka, Bcap31, Bend6, Bin1, Bmpr2, Hpca, Camk2g, Camkk1, Capzb, Ccdc136, Ccdc6, Cct7, Cd99l2, Cdh7, Cdh8, Cer1,
Chga, Chid1, Chrna4, Ckb, Copg2, Cox7a2l, Cryab, Cryzl1, Csrp1, Cyfip2, Dad1, Dctn2, Ddx39b, Dgcr2, Dip2a, Dnaja3, Dnm1l, Donson, Dop1b, Dusp26, Dvl1, E2f3, E2f6, Ece2, Ecel1,
Edf1, Eef2, Eif4g3, Eml2, Endod1, Epha8, Ephb2, Ephb6, Eppk1, Esd, Fam120b, FAM127C, Fam135b, Fam98c, Flot2, Fndc4, Frmd5, G3bp2, Gabbr2, Glt8d1, Gmfb, Gng11, Gpr37, Gps1, Gramd1a,
Grin3a, Grina, Gsk3b, Guk1, H2az1, Haghl, Herc2, Hgsnat, Hmox2, Hmx3, Hspd1, Hspe1, Hsph1, Htr1b, Htr2c, Idh3b, Idh3g, Ids, Ik, Ipo4, Isca1, Itfg1, Kazn, KIAA0930, Kidins220,
Kif5c, Kifc2, Klf7, Klhdc10, Klhl11, Kndc1, Leprotl1, Lgi3, Lrpprc, Ltn1, Lynx1, Maea, Magee1, Map3k12, Map4k2, Mapk8ip1, Mapk8ip2, Mapk9, Lpcat4, Mcrip2, Megf8, Mib2, Mrpl20, Mycbp2, Nae1,
Ncald, Ncaph2, Nckap1, Nckipsd, Ndufa12, Ndufa9, Ndufb8, Ndufs1, Ndufs8, Ndufv2, Nefl, Nfx1, Nit2, Nme2, Nmnat2, Nol6, Nop56, Npdc1, Nsg1, Nsun2, Nudt11, Ogfod1, Ola1, Olfm2, Omg,
Oprl1, P4hb, Pafah1b1, Pank4, Pcsk1n, Pdcd6ip, Pex5l, Pglyrp1, Pgm2l1, Phf1, Phyhip, Pmvk, Pnkd, Ppp3r1, Praf2, Prepl, Prkca, Prrc2a, Psmb1, Psmb7, Psmd1, Ptges3, Ptpn5, Ptprcap, Pttg1,
Rab24, Rab27b, Rab6b, Rab9b, Ran, Ranbp1, Rbms3, Reep5, Ring1, Rnf112, Rnf130, Rp9, Rph3a, Rpl24, Rpl26, Rpl27a, Rpl6, Rpl8, Rps11, Rps14, Rps16, Rps20, Rps23, Rps24, Rps26,
RPS4Y1, Rps6, Rps7, Rps8, Sars1, Sdf4, Secisbp2, Sema4f, Septin10, Sez6l2, Sgtb, Six3, Skp1, Slain1, Slc24a2, Slc25a11, Slc35h1, Slc72a1, Smap2, Smarca2, Smchd1, Snap47, Specc1, Spock1, Spryd3,
Ssbp3, Ssh3, Ssr1, Sst, Stim1, Stmn2, Stmn3, Stmn4, Stoml2, Stx16, Sucla2, Suclg1, Sult4a1, Sumo1, Taf1a, Tafa5, Tagln3, Tcea2, Tcf20, Timm8b, Tm2d3, Tmem59l, Tor1aip2, Tppp3, Tprg1l,
Tpt1, Trappc6b, Trim3, Trim32, Trpc4ap, Tspan2, Tspan7, Tuba1b, Tubb2a, Tubb2b, Ube4b, Ubfd1, Ubr4, Uchl1, Uhmk1, Unc5a, Usp14, Usp33, Vdac3, Vps41, Vti1b, Wnt9a, Zdbf2, ZNF358, ZNF483
